# Poor eye contact

Organism: Homo sapiens
Source: DisGeNET, all sources
Class: Finding

Score 0.1 to 0.3 (73):
- ADSL (adenylosuccinate lyase)
- COL6A1 (collagen type VI alpha 1 chain)
- FOXG1 (forkhead box G1)
- FMR1 (fragile X messenger ribonucleoprotein 1)
- GCH1 (GTP cyclohydrolase 1)
- GRIA3 (glutamate ionotropic receptor AMPA type subunit 3)
- GRIN1 (glutamate ionotropic receptor NMDA type subunit 1)
- IREB2 (iron responsive element binding protein 2)
- MECP2 (methyl-CpG binding protein 2)
- MEF2C (myocyte enhancer factor 2C)
- MT-ND1 (mitochondrially encoded NADH dehydrogenase 1)
- MT-ND2 (mitochondrially encoded NADH dehydrogenase 2)
- MT-ND3 (mitochondrially encoded NADH dehydrogenase 3)
- NDUFA1 (NADH:ubiquinone oxidoreductase subunit A1)
- NDUFA6 (NADH:ubiquinone oxidoreductase subunit A6)
- NDUFB3 (NADH:ubiquinone oxidoreductase subunit B3)
- NDUFB9 (NADH:ubiquinone oxidoreductase subunit B9)
- NDUFB10 (NADH:ubiquinone oxidoreductase subunit B10)
- NDUFS1 (NADH:ubiquinone oxidoreductase core subunit S1)
- NDUFS2 (NADH:ubiquinone oxidoreductase core subunit S2)
- NDUFS3 (NADH:ubiquinone oxidoreductase core subunit S3)
- NDUFV1 (NADH:ubiquinone oxidoreductase core subunit V1)
- NDUFS4 (NADH:ubiquinone oxidoreductase subunit S4)
- NDUFS6 (NADH:ubiquinone oxidoreductase subunit S6)
- NDUFS8 (NADH:ubiquinone oxidoreductase core subunit S8)
- NDUFV2 (NADH:ubiquinone oxidoreductase core subunit V2)
- NEUROD2 (neuronal differentiation 2)
- NTRK2 (neurotrophic receptor tyrosine kinase 2)
- GPR143 (G protein-coupled receptor 143)
- RARS1 (arginyl-tRNA synthetase 1)
- ST3GAL3 (ST3 beta-galactoside alpha-2,3-sialyltransferase 3)
- SLC25A1 (solute carrier family 25 member 1)
- CDKL5 (cyclin dependent kinase like 5)
- AP3B2 (adaptor related protein complex 3 subunit beta 2)
- SLC25A12 (solute carrier family 25 member 12)
- ST3GAL5 (ST3 beta-galactoside alpha-2,3-sialyltransferase 5)
- RAB11B (RAB11B, member RAS oncogene family)
- CACNA2D2 (calcium voltage-gated channel auxiliary subunit alpha2delta 2)
- FRMPD4 (FERM and PDZ domain containing 4)
- GPHN (gephyrin)
- DEAF1 (DEAF1 transcription factor)
- ARFGEF2 (ARF guanine nucleotide exchange factor 2)
- CLP1 (cleavage factor polyribonucleotide kinase subunit 1)
- PUF60 (poly(U) binding splicing factor 60)
- AGTPBP1 (ATP/GTP binding carboxypeptidase 1)
- CUX2 (cut like homeobox 2)
- NDUFAF3 (NADH:ubiquinone oxidoreductase complex assembly factor 3)
- NDUFAF4 (NADH:ubiquinone oxidoreductase complex assembly factor 4)
- NDUFA13 (NADH:ubiquinone oxidoreductase subunit A13)
- NDUFAF1 (NADH:ubiquinone oxidoreductase complex assembly factor 1)
- PIGP (phosphatidylinositol glycan anchor biosynthesis class P)
- TIMMDC1 (translocase of inner mitochondrial membrane domain containing 1)
- ACTL6B (actin like 6B)
- NDUFB11 (NADH:ubiquinone oxidoreductase subunit B11)
- MAGEL2 (MAGE family member L2)
- FOXRED1 (FAD dependent oxidoreductase domain containing 1)
- TBC1D23 (TBC1 domain family member 23)
- TMEM126B (transmembrane protein 126B)
- SMG9 (SMG9 nonsense mediated mRNA decay factor)
- TWNK (twinkle mtDNA helicase)
- NDUFAF5 (NADH:ubiquinone oxidoreductase complex assembly factor 5)
- ALG13 (ALG13 UDP-N-acetylglucosaminyltransferase subunit)
- UBA5 (ubiquitin like modifier activating enzyme 5)
- NUBPL (NUBP iron-sulfur cluster assembly factor, mitochondrial)
- SHANK3 (SH3 and multiple ankyrin repeat domains 3)
- GFM1 (G elongation factor mitochondrial 1)
- NDUFAF2 (NADH:ubiquinone oxidoreductase complex assembly factor 2)
- MICOS13 (mitochondrial contact site and cristae organizing system subunit 13)
- NDUFA11 (NADH:ubiquinone oxidoreductase subunit A11)
- FLCN (folliculin)
- NALCN (sodium leak channel, non-selective)
- NEXMIF (neurite extension and migration factor)
- NDUFS7 (NADH:ubiquinone oxidoreductase core subunit S7)

UMLS: C1445953
